# cellular response to reactive oxygen species

Organism: Bos taurus
Source: Gene Ontology annotations
Aspect: biological process
Evidence codes: IEA electronic annotation; ISS sequence or structural similarity

Any process that results in a change in state or activity of a cell (in terms of movement, secretion, enzyme production, gene expression, etc.) as a result of a reactive oxygen species stimulus. Reactive oxygen species include singlet oxygen, superoxide, and oxygen free radicals.

Genes annotated directly (4):
- ROMO1 (reactive oxygen species modulator 1): involved in, ISS; IEA
- MT3 (metallothionein 3): involved in, ISS; IEA
- UCP1 (uncoupling protein 1): involved in, IEA; ISS
- AMBP (alpha-1-microglobulin/bikunin precursor): involved in, ISS

Genes annotated directly: involved in, IEA (15):
A0AAF6YN83, CRYGD, ERCC6L2, FER, FOS, LRRK2, MMP3, OGG1, PDK2, PEX12, PEX5, PRDX3, PRDX5, SRC, TET1

Further genes annotated to more specific terms (43):
- TRPM2 (transient receptor potential cation channel subfamily M member 2)
- RELA (RELA proto-oncogene, NF-kB subunit)
- MB (myoglobin)
- MAPK7 (mitogen-activated protein kinase 7)
- RHOB (ras homolog family member B)
- SOD2 (superoxide dismutase 2)
- PPIF (peptidylprolyl isomerase F)
- IL6 (interleukin 6)
- PLEKHA1 (pleckstrin homology domain containing A1)
- FABP1 (fatty acid binding protein 1)
- RIPK3 (receptor interacting serine/threonine kinase 3)
- PARK7 (Parkinsonism associated deglycase)
- PJVK (pejvakin)
- RIPK1 (receptor interacting serine/threonine kinase 1)
- A0AAF6YHR7
- TRPA1 (transient receptor potential cation channel subfamily A member 1)
- PRDX1 (peroxiredoxin 1)
- ABL1 (ABL proto-oncogene 1, non-receptor tyrosine kinase)
- SOD1 (superoxide dismutase 1)
- SIRT1 (sirtuin 1)
- HDAC6 (histone deacetylase 6)
- EDN1 (endothelin 1)
- ANKZF1 (ankyrin repeat and zinc finger peptidyl tRNA hydrolase 1)
- SOD3 (superoxide dismutase 3)
- TNFAIP3 (TNF alpha induced protein 3)
- CYP1B1 (cytochrome P450 family 1 subfamily B member 1)
- PRKCD (protein kinase C delta)
- ADPRS (ADP-ribosylserine hydrolase)
- ECT2 (epithelial cell transforming 2)
- APOA4 (apolipoprotein A4)
- CCS (copper chaperone for superoxide dismutase)
- SETX (senataxin)
- OSER1 (oxidative stress responsive serine rich 1)
- AQP1 (aquaporin 1)
- NET1 (neuroepithelial cell transforming 1)
- NFE2L2 (NFE2 like bZIP transcription factor 2)
- ZNF580 (zinc finger protein 580)
- CYGB (cytoglobin)
- F1MNQ4
- PPEF2 (protein phosphatase with EF-hand domain 2)
- NQO1 (NAD(P)H quinone dehydrogenase 1)
- PRDX2 (peroxiredoxin 2)
- MAPK13 (mitogen-activated protein kinase 13)

Identifier: GO:0034614
Synonyms: cellular response to active oxygen species; cellular response to AOS; cellular response to reactive oxidative species; cellular response to reactive oxygen intermediate; cellular response to ROI; cellular response to ROS
Parent terms: is a response to reactive oxygen species; is a cellular response to oxidative stress; is a cellular response to oxygen-containing compound
Child terms with annotated genes: cellular response to hydrogen peroxide (30); cellular response to oxygen radical (14); programmed cell death in response to reactive oxygen species (1)
